Set: Primitive reflexes (palmomental, snout, glabellar)
Species: Homo sapiens
Database: Enrichr library DisGeNET
Set type: genes associated with a disease
Resource: https://www.disgenet.org

Genes (9):
CTSF, DNMT1, DPM2, GM2A, MAPT, PIEZO2, PSEN1, TREM2, TYROBP
